Organism: Homo sapiens
Source: DisGeNET, all sources
Class: Neoplastic Process

Score below 0.1, mostly text-mined (19):
GATA1, HBA1, HBA2, NRAS, CBFB, CBL, CD6, CSF2, CYP1B1, FOXO1, MLLT1, MPL, MYH11, THPO, XIST, EBP, CXXC5, HDAC8, UBASH3B

Disease: Preleukemia
UMLS: C0033027
